glucosylceramidase activity
Danio rerio, ZFIN single-gene phenotypes, by affected structure or process

Catalysis of the reaction: D-glucosyl-N-acylsphingosine + H2O = D-glucose + N-acylsphingosine.

Identifier: GO:0004348
Parent terms: is a glycosylceramidase activity
Aspect: molecular function

Genes whose perturbation gives this phenotype (1):
- gba1 (glucosylceramidase beta 1): (decreased process quality) gba1<nii2/nii2> ZDB-PUB-210527-2; (decreased process quality) gba1<sh391/sh391> (TL) ZDB-PUB-150918-13
